Organism: Homo sapiens
Source: DrugCentral

Targets (7):
- ADRA1A (adrenoceptor alpha 1A): pKi 8.43; gpcr
- ADRA1B (adrenoceptor alpha 1B): pKi 7.6; gpcr
- ADRA1D (adrenoceptor alpha 1D): pKi 6.96; gpcr
- ADRA2A (adrenoceptor alpha 2A): pKi 5.65; gpcr
- ADRA2B (adrenoceptor alpha 2B): pKi 6.28; gpcr
- ADRA2C (adrenoceptor alpha 2C): pKi 6.32; gpcr
- DRD4 (dopamine receptor D4): pKi 7.745; gpcr

Compound: indoramin
